GO term: GAA codon-amino acid adaptor activity
Species: Candida albicans SC5314
Database: Gene Ontology annotations
Description: A triplet codon-amino acid adaptor activity that recognizes a GAA codon.
Identifier: GO:0033459
Parent terms: is a triplet codon-amino acid adaptor activity
Aspect: molecular function
Evidence codes: ISM sequence model; ISS sequence or structural similarity

Genes annotated directly (9):
- tE(UUC)1 (tRNA-Glu): enables, ISM PMID:9023104
- tE(UUC)8mt: enables, ISM PMID:9023104; ISS PMID:15449175
- tE(UUC)4 (tRNA-Glu): enables, ISM PMID:9023104
- tE(UUC)7 (tRNA-Glu): enables, ISM PMID:9023104
- tE(UUC)6 (tRNA-Glu): enables, ISM PMID:9023104
- tE(UUC)3 (tRNA-Glu): enables, ISM PMID:9023104
- tE(UUC)2 (tRNA-Glu): enables, ISM PMID:9023104
- tE(UUC)9mt: enables, ISM PMID:9023104; ISS PMID:15449175
- tE(UUC)5 (tRNA-Glu): enables, ISM PMID:9023104
